# pel

Organism: Homo sapiens
Source: Harmonizome dataset GeneRIF Biological Term Annotations
Set type: biological term
Association: gene-biological term associations from literature-supported statements describing functions of genes
Measurement: association by literature curation

Genes (21):
- AKT1 (AKT serine/threonine kinase 1)
- ANG (angiogenin)
- BSG (basigin (Ok blood group))
- CASP3 (caspase 3)
- CASP7 (caspase 7)
- CD47 (CD47 molecule)
- CDKN1A (cyclin dependent kinase inhibitor 1A)
- CDKN1B (cyclin dependent kinase inhibitor 1B)
- CIITA (class II major histocompatibility complex transactivator)
- FGF2 (fibroblast growth factor 2)
- HLA-DQB1 (major histocompatibility complex, class II, DQ beta 1)
- IRF4 (interferon regulatory factor 4)
- LYVE1 (lymphatic vessel endothelial hyaluronan receptor 1)
- MAPK1 (mitogen-activated protein kinase 1)
- MAPK14 (mitogen-activated protein kinase 14)
- MAPK3 (mitogen-activated protein kinase 3)
- PABPC1 (poly(A) binding protein cytoplasmic 1)
- SKP2 (S-phase kinase associated protein 2)
- SPHK2 (sphingosine kinase 2)
- TP53 (tumor protein p53)
- VEGFA (vascular endothelial growth factor A)
